Organism: Danio rerio
Source: Alliance of Genome Resources curated wild-type expression
Aspect: zebrafish anatomy

Genes expressed here (12):
- cadm2a (cell adhesion molecule 2a): (Adult, RNA in situ) PMID:18095341
- cadm2b (cell adhesion molecule 2b): (Adult, RNA in situ) PMID:18095341
- cadm3 (cell adhesion molecule 3): (Adult, RNA in situ) PMID:18095341
- cadm4 (cell adhesion molecule 4): (Adult, RNA in situ) PMID:18095341
- gad1b (glutamate decarboxylase 1b): (Adult, RNA in situ) PMID:19673006
- grm1a (glutamate metabotropic receptor 1a): (Adult, RNA in situ) PMID:23047810
- grm5a (glutamate metabotropic receptor 5a): (Larval:Day 5, RNA in situ) PMID:23047810; (Adult, RNA in situ) PMID:23047810
- grm5b (glutamate metabotropic receptor 5b): (Larval:Day 5, RNA in situ) PMID:23047810; (Adult, RNA in situ) PMID:23047810
- grm7p: (Larval:Day 5, RNA in situ) PMID:23047810
- kiss1ra (KISS1 receptor a): (Adult, immunohistochemistry) PMID:31471710
- lrrtm4l1 (leucine rich repeat transmembrane neuronal 4 like 1): (Adult, RNA in situ) PMID:40183503
- nr1h3 (nuclear receptor subfamily 1, group H, member 3): (Adult, RNA in situ)

Structure: central nucleus inferior lobe
Diencephalic nucleus which is part of the inferior lobe of the hypothalamus and consists of masses of large cells presumably migrated from the periventricular cell masses and receives signals from the secondary gustatory nucleus. From Neuroanatomy of the Zebrafish Brain.
Identifier: ZFA:0000485
Synonyms: central nucleus inferior lobes; central nucleus of the inferior lobe; nucleus centralis lobi inferioris hypothalami
Parent terms: is a diencephalic nucleus; part of inferior lobe
